Organism: Rattus norvegicus
Source: Gene Ontology annotations
Aspect: molecular function
Evidence codes: IBA biological aspect of ancestor; IDA direct assay; IEA electronic annotation; ISO sequence orthology

Genes annotated directly (2):
- Pth1r: enables, IDA PMID:1313566; IDA PMID:19608645; IDA PMID:9054374; IDA PMID:9642250; 3 more
- Pth2r: enables, IDA PMID:11602681; IBA

GO term: parathyroid hormone receptor activity
Combining with parathyroid hormone to initiate a change in cell activity.
Identifier: GO:0004991
Parent terms: is a G protein-coupled receptor activity
